Organism: Homo sapiens
Source: HGNC gene groups

Members (23):
OR9A1P, OR9A2, OR9A3P, OR9A4, OR9G1, OR9G2P, OR9G3P, OR9G4, OR9G9, OR9H1, OR9I1, OR9I2P, OR9I3P, OR9K1P, OR9K2, OR9L1P, OR9M1P, OR9N1P, OR9P1P, OR9Q1, OR9Q2, OR9R1P, OR9S24P

Gene group: Olfactory receptors, family 9 (OR9)
Identifier: HGNC group 156
Parent terms: subgroup of Olfactory receptors (OR)
